# pyruvate dehydrogenase complex

Organism: Canis lupus familiaris
Source: Gene Ontology annotations
Aspect: cellular component
Evidence codes: IBA biological aspect of ancestor; IEA electronic annotation; ISS sequence or structural similarity

A multi-enzyme complex that catalyzes the oxidative decarboxylation of pyruvate to form acetyl-CoA. The complex comprises multiple copies of three enzymes referred to as E1, E2 and E3: pyruvate dehydrogenase (E1, which may be a homodimer or a heterotetramer of two alpha and two beta subunits, depending on species), dihydrolipoamide S-acetyltransferase (E2), and dihydrolipoamide dehydrogenase (E3). Additional proteins may also be present.

Genes annotated directly (7):
- PDK2 (pyruvate dehydrogenase kinase 2): part of, IEA
- LOC119879505 (pyruvate dehydrogenase E1 component subunit beta, mitochondrial-like): part of, IBA
- PDK1 (pyruvate dehydrogenase kinase 1): part of, IEA
- PDHA1 (pyruvate dehydrogenase E1 subunit alpha 1): part of, ISS
- DLD (dihydrolipoamide dehydrogenase): part of, IEA; ISS
- DLAT (dihydrolipoamide S-acetyltransferase): part of, IEA; IBA
- PDHX (pyruvate dehydrogenase complex component X): part of, IEA; IBA

Identifier: GO:0045254
Synonyms: pyruvate dehydrogenase complex (lipoamide)
Parent terms: is a alpha-ketoacid dehydrogenase complex; is a acetyltransferase complex
